Organism: Arabidopsis thaliana
Source: Gene Ontology annotations
Aspect: biological process
Evidence codes: IBA biological aspect of ancestor

Genes annotated directly (3):
- AT1G54440 (Polynucleotidyl transferase, ribonuclease H fold protein with HRDC domain-containing protein): involved in, IBA
- AT2G32415 (Polynucleotidyl transferase, ribonuclease H fold protein with HRDC domain-containing protein): involved in, IBA
- AT5G35910 (Polynucleotidyl transferase, ribonuclease H fold protein with HRDC domain-containing protein): involved in, IBA

GO term: nuclear polyadenylation-dependent CUT catabolic process
The chemical reactions and pathways occurring in the nucleus and resulting in the breakdown of a cryptic unstable transcript (CUT), initiated by the enzymatic addition of a sequence of adenylyl residues (polyadenylation) at the 3' end the target CUT.
Identifier: GO:0071039
Parent terms: is a nuclear RNA surveillance; is a CUT catabolic process
